Lewy body
Gallus gallus, Gene Ontology annotations

Cytoplasmic, spherical inclusion commonly found in damaged neurons, and composed of abnormally phosphorylated, neurofilament proteins aggregated with ubiquitin and alpha-synuclein.

Identifier: GO:0097413
Parent terms: is a inclusion body
Child terms with annotated genes: classical Lewy body (1); Lewy body core (3); Lewy body corona (1)
Aspect: cellular component
Evidence codes: IEA electronic annotation

Genes annotated directly (4):
- NUB1 (negative regulator of ubiquitin like proteins 1): located in, IEA
- ARIH1 (ariadne RBR E3 ubiquitin protein ligase 1): located in, IEA
- GPX1 (glutathione peroxidase 1): colocalizes with, IEA
- LRRK2 (leucine rich repeat kinase 2): located in, IEA

Further genes annotated to more specific terms (3):
- HERPUD1 (homocysteine inducible ER protein with ubiquitin like domain 1)
- ATF4 (activating transcription factor 4)
- FBXO7 (F-box protein 7)
